# hsa-miR-1246

Organism: Homo sapiens
Source: DIANA-TarBase v9

Genes raised by the microRNA, by qPCR (2):
- BAX (BCL2 associated X, apoptosis regulator)
- TP53 (tumor protein p53)

Targets supported by Chimeric fragments (1):
WDR74

Targets supported by HITS-CLIP (58):
- KPNA4 (karyopherin subunit alpha 4)
- CDC123 (cell division cycle 123)
- GCLM (glutamate-cysteine ligase modifier subunit)
- FEM1B (fem-1 homolog B)
- MARCHF6 (membrane associated ring-CH-type finger 6)
- ALG13 (ALG13 UDP-N-acetylglucosaminyltransferase subunit)
- PEAK1 (pseudopodium enriched atypical kinase 1)
- HEATR5A (HEAT repeat containing 5A)
- PSMG2 (proteasome assembly chaperone 2)
- VPS53 (VPS53 subunit of GARP complex)
- GRM5 (glutamate metabotropic receptor 5)
- FCF1 (FCF1 rRNA-processing protein)
- ARPC2 (actin related protein 2/3 complex subunit 2)
- TLN2 (talin 2)
- MACC1 (MET transcriptional regulator MACC1)
- MALT1 (MALT1 paracaspase)
- LMAN1 (lectin, mannose binding 1)
- SLIT2 (slit guidance ligand 2)
- CCNE2 (cyclin E2)
- ZNF507 (zinc finger protein 507)
- UBA2 (ubiquitin like modifier activating enzyme 2)
- CYRIB (CYFIP related Rac1 interactor B)
- LRRC8A (leucine rich repeat containing 8 VRAC subunit A)
- DERPC (DERPC proline and glycine rich nuclear protein)
- PTAR1 (protein prenyltransferase alpha subunit repeat containing 1)
- MLLT3 (MLLT3 super elongation complex subunit)
- CLCN5 (Cl-/H+ antiporter 5)
- HUWE1 (HECT, UBA and WWE domain containing E3 ubiquitin protein ligase 1)
- SPTBN1 (spectrin beta, non-erythrocytic 1)
- ZNF644 (zinc finger protein 644)
- MYEF2 (myelin expression factor 2)
- RASGEF1A (RasGEF domain family member 1A)
- GTPBP1 (GTP binding protein 1)
- GOLGA1 (golgin A1)
- MT-CO1 (mitochondrially encoded cytochrome c oxidase I)
- AFF1 (ALF transcription elongation factor 1)
- ZBTB41 (zinc finger and BTB domain containing 41)
- CHTF8 (chromosome transmission fidelity factor 8)
- CPT1C (carnitine palmitoyltransferase 1C)
- GIT1 (GIT ArfGAP 1)
- IQSEC2 (IQ motif and Sec7 domain ArfGEF 2)
- WDR59 (WD repeat domain 59)
- H1-0 (H1.0 linker histone)
- GIMAP4 (GTPase, IMAP family member 4)
- PPFIA2 (PPFI scaffold protein A2)
- UPF2 (UPF2 regulator of nonsense mediated mRNA decay)
- ZFP36L2 (ZFP36 like 2 zinc finger CCCH-type)
- LIN7A (lin-7 cell polarity scaffold A)
- ZNF292 (zinc finger protein 292)
- SYNE1 (spectrin repeat containing nuclear envelope protein 1)
- NCAM2 (neural cell adhesion molecule 2)
- ENSG00000203546
- ATL1 (atlastin GTPase 1)
- ANXA1 (annexin A1)
- TEAD1 (TEA domain transcription factor 1)
- ZNF462 (zinc finger protein 462)
- CEBPB (CCAAT enhancer binding protein beta)
- NUP155 (nucleoporin 155)

Targets supported by HITS-CLIP, PAR-CLIP (8):
- SNX19 (sorting nexin 19)
- CALM2 (calmodulin 2)
- CHD1 (chromodomain helicase DNA binding protein 1)
- NOTCH2 (notch receptor 2)
- UBR5 (ubiquitin protein ligase E3 component n-recognin 5)
- MOSMO (modulator of smoothened)
- ZBED6 (zinc finger BED-type containing 6)
- GOLPH3 (golgi phosphoprotein 3)

Targets supported by Luciferase Reporter Assay (1):
- CREBL2 (cAMP responsive element binding protein like 2)

Targets supported by Luciferase Reporter Assay, Western Blot (1):
RTKN2

Targets supported by PAR-CLIP (385):
ACAP2, ACO2, ADAM10, ADD3, ADRB1, AGO2, AGO4, AKAP13, ALDH9A1, ALG10B, ALKBH4, ANKRA2, ANKRD12, ANKRD17, AP1G1, AP3M2, ARHGEF9, ARL6IP5, ASCC3, ASF1A, ASH1L, ATOSA, ATP2B1, ATP5F1B, ATP6V0E1,
ATXN1L, ATXN7L3B, AVL9, BBX, BCL9, BPTF, BRD10, BRD8, BRI3BP, BRIX1, BTG2, BUB3, BZW1, C4orf46, C5orf24, C8orf76, CACNA2D3, CAPZA1, CAPZA2, CASP7, CAST, CCND2, CCNI, CD274, CDC42SE2,
CDC73, CDK1, CDK6, CDKN3, CDV3, CHD2, CHMP3, CIDEB, CILK1, CISD2, CKAP2, CLOCK, CLTC, CNOT4, CNOT8, CPEB4, CPSF2, CRYBG1, CSNK2A2, CTDSPL2, DAAM1, DCAF13, DCAF6, DDX24, DENND4C,
DENND6A, DHX15, DNAJA2, DR1, DYNLL2, EDRF1, EEF1G, EGLN1, EHD4, EIF2AK4, EIF4A1, EIF4G2, EIF5, ELAVL1, ENO2, ENSG00000204422, ENY2, EPM2AIP1, ETNK1, EXOC1, FAM135A, FAM161A, FAM169A, FAM8A1, FBXO8,
FCHO2, FEM1C, FNDC3A, FOS, FOXC1, FOXN2, FOXP2, FREM2, FRK, FRMD4B, FYCO1, G3BP2, GAB1, GIGYF2, GNAI2, GORASP2, GPATCH8, GPR174, GRPR, GSK3B, GTF2A2, H2BC5, HECTD1, HIBCH, HMCES,
HNRNPA2B1, HNRNPF, HS2ST1, IKZF1, IL6ST, ILF3, INSIG1, IQSEC1, ISCA1, ISOC1, ITCH, KDM2A, KHDC4, KIF18A, KIF2C, KLHL15, KLHL36, KLK8, KMT2D, KMT5B, KPNA1, KREMEN1, LAMP2, LAMTOR3, LARP1,
LCOR, LIG4, LINS1, LNPEP, LSM11, LSM14A, LYSMD3, LZIC, MACF1, MAD2L1, MAP3K2, MAP3K5, MAP4, MAP4K3, MARF1, MAT2B, MBLAC2, MBNL1, MCL1, MDH1, MDM2, MED8, MEF2A, MFAP1, MIER3,
MINK1, MOAP1, MOB1A, MRC2, MRPS16, MT-CO3, MT-ND2, MT-ND3, MT-ND4, MT-ND5, MTA3, MTF2, MTO1, NAB1, NANP, NCBP2, NCKAP1, NCOA1, NDUFA8, NEO1, NET1, NFIA, NIPAL1, NIPBL, NME1,
NOL7, NPTN, NR1D2, NUFIP2, OAS3, OGT, OR4A15, PAN3, PAPOLA, PARP16, PCBP1, PCBP2, PCNA, PDHB, PGBD1, PHB1, PHF12, PHLPP1, PIK3C2B, PIK3R4, PIKFYVE, PIP4K2B, PLAG1, PLPP3, POLL,
POU2F1, PPHLN1, PPM1K, PPP1CB, PPP1CC, PPP1R12A, PPP2CB, PRKAR1A, PRKCB, PROSER1, PRRC2C, PSIP1, PSMA1, PSMB7, PURB, RAB10, RAB18, RAB2A, RAB36, RAB7A, RAB8A, RABGEF1, RAP2A, RAP2C, RASA1,
RB1CC1, RBFOX2, RBL1, RBM12, RC3H2, RGL1, RHEBL1, RORA, RPL15, RPL35, RPRD2, RPS10, RPS21, RREB1, RRM2B, RSPRY1, SAMD9L, SAR1A, SATB1, SAV1, SCAMP1, SDHB, SDHC, SEC31A, SEL1L,
SEPHS1, SERTAD2, SIRT1, SLAIN1, SLC20A1, SLC38A2, SLC44A1, SMAD5, SPCS3, SPECC1L, SPRED1, SPRED2, SRI, SRPK1, SS18, STAG2, STARD3NL, STAU1, STRN, STX16, STYX, SUGT1, SYAP1, SYT3, TAB2,
TAOK1, TATDN3, TCERG1, TCF4, TET2, THAP5, THRA, TMEM164, TMPO, TMTC3, TNPO1, TNRC6B, TOB1, TOPBP1, TOR3A, TP53INP1, TPD52, TRAPPC10, TRDMT1, TRIP12, TRUB1, TUBA1B, TXNRD1, U2SURP, UBE2D2,
UBE2D3, UBE2E1, UBE2L6, UBE2R2, UBE2V2, UBE3A, UEVLD, USP10, UTP4, VAMP3, VAPB, VGLL4, VHL, VKORC1, VPS39, VPS54, VTA1, WEE1, WNK1, WRN, WWTR1, XRCC4, XRCC5, YARS1, YTHDF3,
YWHAE, YWHAQ, ZBED4, ZBTB21, ZBTB7A, ZBTB7B, ZC3HAV1L, ZCCHC12, ZCCHC8, ZFHX4, ZFP1, ZFP69, ZKSCAN1, ZMAT3, ZMYM3, ZNF12, ZNF124, ZNF146, ZNF227, ZNF253, ZNF254, ZNF260, ZNF420, ZNF431, ZNF484,
ZNF551, ZNF557, ZNF623, ZNF652, ZNF714, ZNF780B, ZNF850, ZNF90, ZUP1, ZWILCH

Targets supported by Western Blot, qPCR (1):
BCL2
